RIT2 (Homo sapiens): relations recorded in MSigDB transcription factor motif sets

RIT2 has its expression controlled by ATP12A; FOXA1; FOXO4; GATA1; HAND1; MYOD1; NKX2-1; RFX1; TCF3; TFAP4.